T-cell acute lymphoblastic leukemia
Xenopus tropicalis, Alliance of Genome Resources disease annotations

An acute lymphoblastic leukemia that is characterized by too many T-cell lymphoblasts found in the bone marrow and blood.

Identifier: DOID:5603
Synonyms: acute T-cell leukemia; acute T-cell leukemias; acute T-lymphocytic leukemia; acute T-lymphocytic leukemias; Early T cell progenitor acute lymphoblastic leukemia; MYB-RELATED CONDITION
Parent terms: is a T-cell non-Hodgkin lymphoma; is a acute lymphoblastic leukemia
Child terms with annotated genes: adult T-cell leukemia/lymphoma (14); T-cell prolymphocytic leukemia (1); T-cell adult acute lymphocytic leukemia (2)
Evidence codes: IEA electronic annotation

Associated genes (23):
- akr1c2 (aldo-keto reductase family 1, member C2): implicated via orthology, IEA based on AKR1C3 (Hsa)
- akr1c3 (aldo-keto reductase family 1, member C3): implicated via orthology, IEA based on AKR1C3 (Hsa)
- akr1c4 (aldo-keto reductase family 1, member C4): implicated via orthology, IEA based on AKR1C3 (Hsa)
- card11 (caspase recruitment domain family member 11): marker via orthology, IEA based on CARD11 (Hsa)
- cdkn2b (cyclin-dependent kinase inhibitor 2B): implicated via orthology, IEA based on CDKN2A (Hsa)
- cxcr4 (C-X-C motif chemokine receptor 4): implicated via orthology, IEA based on CXCR4 (Hsa)
- dnmt3a (DNA (cytosine-5-)-methyltransferase 3 alpha): implicated via orthology, IEA based on DNMT3A (Hsa)
- jak1 (Janus kinase 1 (a protein tyrosine kinase)): implicated via orthology, IEA based on JAK1 (Hsa)
- jak3 (Janus kinase 3 (a protein tyrosine kinase, leukocyte)): implicated via orthology, IEA based on JAK3 (Hsa)
- LOC100494522 (aldo-keto reductase family 1 member C1 homolog): implicated via orthology, IEA based on AKR1C3 (Hsa)
- LOC101733893 (prostaglandin-E(2) 9-reductase-like): implicated via orthology, IEA based on AKR1C3 (Hsa)
- LOC116406435 (aldo-keto reductase family 1 member C15-like): implicated via orthology, IEA based on AKR1C3 (Hsa)
- LOC116409681 (aldo-keto reductase family 1 member C15-like): implicated via orthology, IEA based on AKR1C3 (Hsa)
- LOC734139 (novel aldo-keto reductase family 1 c (akr1c) protein): implicated via orthology, IEA based on AKR1C3 (Hsa)
- lyl1 (lymphoblastic leukemia associated hematopoiesis regulator 1): implicated via orthology, IEA based on LYL1 (Hsa)
- nbn (nibrin): implicated via orthology, IEA based on Nbn (Mmu)
- nup98 (nucleoporin 98): implicated via orthology, IEA based on NUP98 (Hsa)
- pdgfra (platelet derived growth factor receptor alpha): implicated via orthology, IEA based on PDGFRA (Hsa)
- phf6 (PHD finger protein 6): implicated via orthology, IEA based on phf6 (Dre)
- rpl10 (ribosomal protein L10): implicated via orthology, IEA based on RPL10 (Sce)
- rpl11 (ribosomal protein L11): implicated via orthology, IEA based on RPL11 (Hsa)
- rpl5 (ribosomal protein L5): implicated via orthology, IEA based on RPL5 (Hsa)
- XB5895996 (provisional ortholog of carbonyl reductase 1): implicated via orthology, IEA based on AKR1C3 (Hsa)

Further genes annotated to more specific terms (15):
cd86 dmbt1l notch1 tp53 cntn2 fas cd274 foxp3 il10 myb tlx1 zeb2 cd68 il6 cd80
